GO0008037 cell recognition
Homo sapiens, miEAA, miRWalk GO mature

microRNAs (12):
- hsa-miR-1226-3p
- hsa-miR-124-3p
- hsa-miR-126-5p
- hsa-miR-15a-5p
- hsa-miR-16-5p
- hsa-miR-192-5p
- hsa-miR-215-5p
- hsa-miR-26b-5p
- hsa-miR-320a-3p
- hsa-miR-335-5p
- hsa-miR-484
- hsa-miR-877-3p
